# GO0034056 estrogen response element binding

Organism: Homo sapiens
Source: miEAA, miRWalk GO mature

microRNAs (22):
hsa-let-7b-5p, hsa-miR-1-3p, hsa-miR-130a-3p, hsa-miR-149-5p, hsa-miR-155-5p, hsa-miR-181a-5p, hsa-miR-181b-5p, hsa-miR-18a-5p, hsa-miR-18b-5p, hsa-miR-193b-3p, hsa-miR-19a-3p, hsa-miR-19b-3p, hsa-miR-206, hsa-miR-20b-5p, hsa-miR-22-3p, hsa-miR-221-3p, hsa-miR-222-3p, hsa-miR-26a-5p, hsa-miR-29b-3p, hsa-miR-302c-3p, hsa-miR-335-5p, hsa-miR-92a-3p
